# TT-oesophagus

Organism: Homo sapiens
Source: Enrichr library Achilles fitness
Set type: genes whose shRNA knockdown changes the fitness of a cancer cell line more than in other lines
Resource: http://www.broadinstitute.org/achilles

Fitness increased (125):
ADAMTS18, ADGRF1, AGPAT3, AGTR1, ALG12, AOC2, AP2M1, APEX1, AQP3, ARL13B, ATP6V0A1, BACH2, BPY2, BPY2B, BPY2C, BRD8, BTAF1, CASP8AP2, CBLB, CDK9, COL5A2, CSE1L, CWC22, CX3CL1, CYP2C9,
DARS1, DCTN1, DMBT1, DUXA, EFCAB3, EFEMP1, EIF3E, EIF4A1, EIF5A, EIF5AL1, FGD5, FOXA3, FOXI1, GALNTL5, GMPR, GNPTAB, GUCA1A, HASPIN, HIVEP1, HMGN1, IARS2, IGF2BP1, IGF2R, ILF2, IRAG2,
ITGA2B, ITGAV, KIF20A, KLHL9, KLK1, KLRC4-KLRK1, KLRK1, LAMA3, LRP12, MARCO, MCM6, MOGAT1, MUC7, MYEF2, NDOR1, NDUFA8, NELL1, NPTN, ODC1, OR2T1, OR6B3, OXCT1, PAFAH1B1, PARP8, PDGFRA,
PEX1, PEX5, PIK3C2G, PIK3R6, PLAG1, PLCZ1, PMS2, POLA1, POLB, POLE, PREPL, PSMB3, PSMC1, PSMD11, PTGR1, PUF60, PZP, QARS, RBM8A, RNF168, RPA3, RPGR, RSPRY1, RUVBL1, S100A4,
SHBG, SLC10A6, SLC25A27, SLC6A9, SLCO1B1, SLIT2, SMC2, SNRPD1, SRSF1, SULT1C4, TCEA1, TMPRSS13, TNFRSF17, TNPO3, TOMM40, TRPS1, TSC2, TSC22D4, UBE2A, UBE3B, UHRF2, UNKL, ZC3H18, ZNF57, ZRANB2

Fitness decreased (55):
- ARHGEF1 (Rho guanine nucleotide exchange factor 1)
- ARHGEF4 (Rho guanine nucleotide exchange factor 4)
- C4BPB (complement component 4 binding protein beta)
- CAD (carbamoyl-phosphate synthetase 2, aspartate transcarbamylase, and dihydroorotase)
- CAMKV (CaM kinase like vesicle associated)
- CARD14 (caspase recruitment domain family member 14)
- CBR3 (carbonyl reductase 3)
- CCNL1 (cyclin L1)
- CLDN14 (claudin 14)
- DGKQ (diacylglycerol kinase theta)
- E2F1 (E2F transcription factor 1)
- FGF17 (fibroblast growth factor 17)
- GALR2 (galanin receptor 2)
- GUCY2F (guanylate cyclase 2F, retinal)
- H2AB2 (H2A.B variant histone 2)
- HAAO (3-hydroxyanthranilate 3,4-dioxygenase)
- HBE1 (hemoglobin subunit epsilon 1)
- HES6 (hes family bHLH transcription factor 6)
- HIPK4 (homeodomain interacting protein kinase 4)
- HTR6 (5-hydroxytryptamine receptor 6)
- IMPACT (impact RWD domain protein)
- KHSRP (KH-type splicing regulatory protein)
- MAP3K8 (mitogen-activated protein kinase kinase kinase 8)
- MAPK4 (mitogen-activated protein kinase 4)
- MBOAT7 (membrane bound acylglycerophosphatidylinositol O-acyltransferase MBOAT7)
- MOS (MOS proto-oncogene, serine/threonine kinase)
- NEDD4 (NEDD4 E3 ubiquitin protein ligase)
- NUB1 (negative regulator of ubiquitin like proteins 1)
- PCSK6 (proprotein convertase subtilisin/kexin type 6)
- PDE6B (phosphodiesterase 6B)
- PEBP4 (phosphatidylethanolamine binding protein 4)
- PLSCR3 (phospholipid scramblase 3)
- PPP2R3B (protein phosphatase 2 regulatory subunit B''beta)
- PSKH1 (protein serine kinase H1)
- RAB36 (RAB36, member RAS oncogene family)
- RHOA (ras homolog family member A)
- SLC17A2 (solute carrier family 17 member 2)
- SLC39A5 (solute carrier family 39 member 5)
- SMC1A (structural maintenance of chromosomes 1A)
- SNRPC (small nuclear ribonucleoprotein polypeptide C)
- SNX15 (sorting nexin 15)
- SOX4 (SRY-box transcription factor 4)
- ST6GALNAC6 (ST6 N-acetylgalactosaminide alpha-2,6-sialyltransferase 6)
- TENT4A (terminal nucleotidyltransferase 4A)
- TMEM256-PLSCR3 (TMEM256-PLSCR3 readthrough (NMD candidate))
- TMPRSS11B (transmembrane serine protease 11B)
- TRPM3 (transient receptor potential cation channel subfamily M member 3)
- U2AF1L4 (U2 small nuclear RNA auxiliary factor 1 like 4)
- ULBP3 (UL16 binding protein 3)
- WFDC12 (WAP four-disulfide core domain 12)
- WFDC5 (WAP four-disulfide core domain 5)
- WNT9B (Wnt family member 9B)
- WWOX (WW domain containing oxidoreductase)
- ZFP36L2 (ZFP36 like 2 zinc finger CCCH-type)
- ZNF146 (zinc finger protein 146)
